Organism: Mus musculus
Source: Enrichr library Allen Brain Atlas
Set type: genes expressed above or below the brain average in a brain structure
Resource: http://www.brain-map.org/

Up-regulated or higher (300):
Ccr10, Acsl3, ACSM2A, Adam29, Adgra1, Adgrd1, Adra2b, Agfg1, Ak7, Akr7a5, Amigo2, Amotl1, Ankrd6, Ano1, Ap2a2, Arvcf, Ascl1, Atf5, Atg4a, Atp10a, Atp11a, Avpi1, Axin2, Btnl9, C11ORF88,
C15ORF26, C17ORF75, C17ORF80, C17ORF97, C1ORF192, C9ORF117, C9ORF142, Ca9, Cacna1g, Cacnb2, Cacng4, Calb2, Camk2d, Ccdc136, Cd63, Cdhr4, Cfap65, Cfap70, Chrna9, Chrnb2, Chrnb3, Chst10, CLEC18B, Clmn, Clybl,
Cnmd, Cnn2, Cntn4, Cntnap3, Col12a1, Col9a3, Cr1l, Crb1, Creg1, Cspp1, Ctnnb1, Ctnnbip1, Ctsc, Cyld, Cyth2, Dalrd3, Dcdc2a, Dennd1a, Dennd1b, Cit, Dkk2, Dnai4, Dnali1, Dpysl5, Drc11,
Dync1li1, Efhc1, Elmo1, Eml3, Enkur, Epha1, Ero1b, Erp44, Fads1, Fah, Fam185a, Fam20a, Fanci, Fasn, Fhad1, Fhod3, Fign, Flnb, Flt3l, Foxj1, Fut7, Gabrg3, Galnt2, Galr1, Gbx1,
Gbx2, Rgs16, Gdpd2, Gpc1, Gpr151, Gpr153, Gpr4, Gpx5, Grid2ip, Grin2d, Grm1, Grm2, Gss, Gstk1, Gstm2, Gsto1, Gsx1, Gtf2ird1, Gusb, Hc, Hjv, Hpse2, Hrh3, Hsd17b14, Ibsp,
Id4, Idh2, Igfbp5, Igfbp7, Il15ra, Ilk, Inmt, Inpp4b, Inpp5a, Insrr, Ints3, Ints8, Irag1, Irx4, Itgb2, Izumo3, Jup, Kcnc2, Kcnmb1, Kctd6, Kitl, Klhdc8b, Kremen1, L1cam, Lama5,
Lamc3, Lef1, Lrrc36, Lrrc3b, Lrrc55, Lrtm2, Man2b2, Maoa, Maob, Gckr, Mapt, Mcub, Mgat4a, Mif4gd, Mitf, Mmut, Mon1b, Mrps28, Mrrf, Msgn1, Mthfr, Musk, Mvd, Myo7a, Mzf1,
Ndst1, Necab1, Necab2, Nid2, Nkd1, Nlrc5, Npb, Npr1, Ntng1, Ntrk1, Nup210, Nxph1, Odad2, Odf1, Oprm1, Osbpl5, Pakap, Pank2, Pappa2, Parp4, Pcdhgb7, Pdp1, Pglyrp3, Pik3cb, Piwil4,
Plce1, Plekhg1, Plxdc2, Pmvk, Postn, Ppil6, Ppp1r3d, Prelp, Prkcd, Prkch, Prkcq, Prox1, Psmc3, Ptp4a3, Ptpn3, Ptpn4, Ptpn6, Rab3c, Ramp3, Rarres2, Rasl11a, Rassf9, Rcn1, Rdh5, Rest,
Retreg1, Rflnb, Rgma, Rims2, Rims3, Ring1, Ripor2, Rora, Rorb, Rreb1, Rsbn1l, Sav1, Sdc2, Sfxn1, Sh3d19, Shc1, Slc17a8, Slc23a2, Slc29a1, Slc39a12, Slc5a9, Slc7a11, Slitrk6, Sntb1, Snx29,
Snx31, Snx33, Sorbs3, Sox2, Spata18, Spcs2, Spint2, Sptlc2, Srgap1, Sub1, Syt10, Tac2, Tbk1, Tcf7l2, Tdrd7, Tekt1, Polk, Thbs2, Timp3, Tlcd2, Tm4sf1, Tm4sf20, Tm7sf3, Tmem150c, Tmem176b,
Tmem236, Tnfsf8, Tnnt1, Tox, Tox3, Traip, Trpv4, Tsg101, Tspan4, Ubap2, Vapb, Vav2, Vwa3a, Wfikkn2, Zc3h12c, Zdbf2, Zfhx3, Zfp423, Zfp57, Zfp706, Zfp804a, Zfx, Zic1, Zmat4, Zmym6

Down-regulated or lower (300):
Slc16a14, Cmklr1, Wdr18, Tufm, Pxn, St8sia1, Spp2, Dvl2, Yars1, Zdhhc20, Soat2, Dscam, Cyth4, Fam98a, Cckar, Pvalb, Tmeff1, Tnnt3, Pofut1, Galnt11, Pcp2, Camk2g, Hspa14, Yju2b, Ccdc8,
Gad1, Elmod1, Pnkd, Tcerg1, Taok3, Rapgef3, Aurkb, Mapk14, Nfkbiz, Prelid3a, Atp2a3, Edn3, Mark2, Gdf7, Ddx46, Ube2b, Spns2, Rel, Wdr70, Fam89b, Psmd10, Ccdc158, Phtf1, Rwdd4a, Plcz1,
Kcnc4, Hlcs, Col14a1, Tgm5, Mst1r, Slc27a2, Svip, Plk1, Ypel5, Socs5, Bcl7b, Agmat, Lxn, C10ORF71, Csrnp2, Slc28a2, Aplnr, Agtr1a, Tmem140, Kif3b, Zfat, Otx1, Ccr1, C2ORF47, Or4b1,
Gcm1, Ush1c, KIAA0895, Snx7, Slc32a1, Rbp7, Uck2, C5ORF22, Mindy2, Foxj3, Mfsd2b, Cabp4, Samd15, Dcun1d3, Skic3, Nufip2, Asgr1, Kifc1, Cplx1, Pphln1, Ei24, Pnpla7, Scamp3, Wdr62, Tead2,
Samd4b, C1ORF68, Htra1, Junb, Mybl2, Kcnv2, L2hgdh, Rorc, Hck, Crhr1, Adcy3, Spata19, Cd3e, Rundc1, Pfkfb3, Thbs1, Ccdc12, Rps13, Impa2, Ssbp2, Spata21, Rara, Slc7a14, Fbxo2, Rax,
Tfec, Pxk, Dact2, Cidec, Pdk3, Myb, Slc36a1, Apaf1, Carns1, Unc5a, Dffa, Micu1, Zc3hc1, Shcbp1, Bmper, Kcns3, Abhd11, Gpatch8, Ppp1r7, Zfp24, Csrnp1, Tnfaip8l2, Sigmar1, Syt2, Hnf1b,
Vamp1, Slc9a5, Anxa10, Rnf222, Twf1, Cdhr5, Jaml, Tmem178, Tyw3, Dmgdh, Rnf157, Ube2v1, Irak1, Egln2, Fkbp8, Msh5, Odf4, Lrrn4cl, Gfra4, Gtf2a1l, Pigl, Mrps35, Cdc50b, Ccdc127, Sftpd,
Ccdc106, Dele1, Rxrb, Slc19a2, Msrb2, Ube2e2, Dpysl4, Sgca, Tmem218, Fanca, Dhcr7, Adra1a, Shkbp1, Fbxw5, Mtif3, Glis2, Slc35b2, Tra2a, Hapln1, Ppl, C8ORF82, Sycn, Dppa5a, Dpf2, Tmem65,
Col19a1, Col6a1, Snrpb2, Nr4a2, Def6, Nudt9, Sdcbp, Mtf1, Lsm4, Igsf3, Hes6, Rfk, Borcs8, Wdr72, Sytl5, Slc9a8, C15ORF52, Slc45a3, Trnau1ap, Ankrd40, Gdi2, Gpr21, Larp4b, Plekha1, Tnfrsf12a,
Rbm38, Numa1, Dhx34, C10ORF82, Sox6, Mios, Pomt1, Mthfd2, Adrb2, Serpini1, Cldnd1, Trappc1, Hmox2, Kcnab3, Klhdc10, Hs3st1, Exd1, Nptx1, C8ORF33, Mypn, Nmrk1, Fastkd5, Igf2bp3, Ubash3b, Naa10,
Ccpg1, Fabp4, Ppp2r3c, Ghsr, Dgkk, Col4a2, Insm2, Fbxl20, Wdr73, Dnajb4, Mab21l2, Clip4, Mfsd6l, Washc1, Bola3, LOC100505478, Rnf170, Otof, Irf6, Camp, Krt80, Hpca, Romo1, Paqr4, Ints6l,
Afdn, Arpc2, Tgfbr3, Nnmt, Marchf10, Smarcc1, Nrap, Abcb9, Or51f2, Rbpjl, Efna3, Clip1, Gls2, Sfmbt2, Adcy2, Cndp2, Dok4, Csnk1d, Mcm5, Ipmk, Shroom2, Cox16, Spice1, Mdga2, Mppe1

Gene set: anterior paraventricular nucleus of thalamus
